GO term: catalytic activity, acting on a protein
Species: Arabidopsis thaliana
Database: Gene Ontology annotations
Description: Catalytic activity that acts to modify a protein.
Identifier: GO:0140096
Parent terms: is a catalytic activity
Child terms with annotated genes: peptidyl-prolyl cis-trans isomerase activity (60); protein disulfide isomerase activity (18); arginyl-tRNA--protein transferase activity (2); biotin--[biotin carboxyl-carrier protein] ligase activity (1); dihydrolipoyllysine-residue succinyltransferase activity (2); protein kinase activity (1092); phosphoprotein phosphatase activity (162); dihydrolipoyllysine-residue acetyltransferase activity (5); peptide-methionine (S)-S-oxide reductase activity (5); peptidase activity (560); protein methyltransferase activity (95); protein prenyltransferase activity (9); palmitoyl-(protein) hydrolase activity (5); protein-tyrosine sulfotransferase activity (1); microtubule severing ATPase activity (3); ubiquitin-like modifier activating enzyme activity (16); protein-disulfide reductase activity (48); protein N-acetylglucosaminyltransferase activity (2); glutaminyl-peptide cyclotransferase activity (1); deoxyhypusine monooxygenase activity (1); protein-cysteine S-acyltransferase activity (24); protein-phosphatidylethanolamide deconjugating activity (4); ubiquitin-like protein transferase activity (610); peptidyl-proline dioxygenase activity (15); protein lysine deacetylase activity (17); peptide-methionine (R)-S-oxide reductase activity (9); lipoyl(octanoyl) transferase activity (3); peptidyl-cysteine S-nitrosylase activity (1); peptide-O-fucosyltransferase activity (4); protein methylesterase activity (6); microtubule plus end polymerase activity (1); protein-N-terminal glutamine amidohydrolase activity (1); protein O-acetylglucosaminyltransferase activity (2); protein-ribulosamine 3-kinase activity (1); catalytic activity, acting on a glycoprotein (19); protein N-acyltransferase activity (42); protein demethylase activity (21); histone modifying activity (129); RNA polymerase II CTD heptapeptide repeat modifying activity (45); NAD-dependent protein lysine deacylase activity (2); protein asparagine deamidase activity (2); NAD+-protein mono-ADP-ribosyltransferase activity (3)
Aspect: molecular function
Further genes annotated only to more specific terms: 2800
Evidence codes: IEA electronic annotation

Genes annotated directly: enables, IEA (15):
AT1G09060, AT1G69330, AT1G74370, AT1G74990, AT2G38920, AT3G29270, AT3G61080, AT5G63080, IBM1, KEG, PRT1, PTAC5, RMA2, SRT1, UBC37
